SH3BP5L (Homo sapiens): relations recorded in MSigDB transcription factor motif sets

SH3BP5L has its expression controlled by ETS2; FOXA1; FOXN1; FOXO4; GTF2A1; GTF2A2; GTF3A; MAZ; RUNX1; SP3; STAT6.